Organism: Caenorhabditis elegans
Source: WormBase phenotype annotations

Genes whose perturbation gives this phenotype (19):
- unc-27 (Troponin I 2): (allele) WBPaper00027335
- ten-1 (EGF-like domain-containing protein;Teneurin-1;Tox-GHH domain-containing protein): (RNAi) WBPaper00025239
- mua-3 (Transmembrane cell adhesion receptor mua-3): (RNAi) WBPaper00004798
- 21ur-2705 (ncRNA): (allele) WBPaper00032244
- unc-23 (BAG domain-containing protein): (allele) WB:WBVar00142919; (allele) WB:WBVar00143119; (RNAi) WBPaper00041730
- eps-8 (SAM domain-containing protein;SH3 domain-containing protein): (allele) WBPaper00032244; (RNAi) WBPaper00032244
- mup-1: (allele) WB:WBVar00144829; (allele) WB:WBVar00144836
- mua-6 (Intermediate filament protein ifa-2): (allele) WB:WBVar00241535
- him-4 (EGF-like domain-containing protein;Ig-like domain-containing protein): (allele) WB:WBVar00143875; (allele) WB:WBVar00143876
- Y57G11C.t1 (tRNA-His): (allele) WBPaper00032244
- 21ur-6217 (ncRNA): (allele) WBPaper00032244
- 21ur-2256 (ncRNA): (allele) WBPaper00032244
- 21ur-7052 (ncRNA): (allele) WBPaper00032244
- 21ur-9109 (ncRNA): (allele) WBPaper00032244
- vab-10 (Calponin-homology (CH) domain-containing protein;GAR domain-containing protein;Microtubule-actin cross-linking factor 1;Nesprin-1;Spectrin beta chain): (allele) WB:WBVar00143414
- mup-4 (Transmembrane matrix receptor MUP-4): (allele) WB:WBVar00088890; (RNAi) WBPaper00004798
- 21ur-6759 (ncRNA): (allele) WBPaper00032244
- 21ur-12336 (ncRNA): (allele) WBPaper00032244
- 21ur-14503 (ncRNA): (allele) WBPaper00032244

Further genes annotated to more specific terms (22):
pax-3, F54H5.14, math-33, ifa-3, mua-5, mua-2, klf-3, imp-2, pxn-2, vab-19, spon-1, mua-4, pak-1, crt-1, unc-52, pig-1, F54H5.3, egl-27, eel-1, ifb-1, sma-1, let-805

Phenotype: muscle attachment variant
Any variation in the connection of the cell(s) whose principal function is to provide contractile forces with its neighboring cells or tissues compared to control.
Identifier: WBPhenotype:0000474
Parent terms: is a muscle system development variant
Child terms with annotated genes: muscle detached (25)
